Organism: Homo sapiens
Source: Enrichr library Rare Diseases AutoRIF Gene Lists
Set type: genes associated with a disease
Resource: https://amp.pharm.mssm.edu/geneshot/

Genes (12):
CHN1, DAP, SOX3, PAX6, ITPR1, SALL4, PTER, SLC4A11, CDR1, INS, FRMD7, MLN

Set: Nystagmus 4 congenital autosomal dominant
